Ehlers-Danlos syndrome arthrochalasia type 2
Rattus norvegicus, Rat Genome Database disease ontology annotations

An Ehlers-Danlos syndrome that has material basis in heterozygous mutation in the COL1A2 gene on chromosome 7q21.

Identifier: DOID:0080728
Synonyms: EDS7B; EDSARTH2; EDS VIIB; Ehlers-Danlos syndrome type VIIB, autosomal dominant
Parent terms: is a autosomal dominant disease; is a Ehlers-Danlos Syndrome Type 7
Evidence codes: ISO sequence orthology

Genes annotated directly (2):
- Col1a2 (collagen type I alpha 2 chain): ISO from OMIM; ISO from ClinVar PMID:11007540
- Col1a1 (collagen type I alpha 1 chain): ISO from ClinVar PMID:18311573
